# FOXM1 (forkhead box M1)

Organism: Homo sapiens
Source: ChEA3 tissue library, fibroblast
Content: genes co-expressed with the factor in samples of this tissue

Co-expressed genes (300):
CTD-2318O12.1, RBMY2QP, SPEM1, NCAPD2, RP11-551L14.7, TEX14BP, SSRP1, RECQL4, MCIDAS, AMH, CHTF18, ADIPOR2, FKBP4, TROAP, KIF18B, MDC1, GNG13, ESPL1, TACC3, KIFC1, FANCA, SIGLEC22P, NSD2, FAM133A, PKMYT1,
TPX2, PKN3, CDCA5, DDX12P, CAPSL, DDX11, CENPO, HDGF, LMNB2, IQGAP3, PRRC2A, RACGAP1, MCM5, RP11-22B23.1, XPO6, PLK1, MYBL2, INCENP, NUP188, NDOR1, CDC20, SNRNP200, CCHCR1, CPSF7, EIF4G1,
POLE, CEP55, U2AF2, SPAG5, MCM4, GTSE1, TCF19, SF3B3, NEMP1, TUBA1B, TONSL, SF1, E2F1, ATXN2L, RANGAP1, FEN1, SLC7A5, WDR62, TEAD4, SRRT, STIP1, PTBP1, ILF3, POLD1, H2AX,
CSAG1, PRPF19, CDC45, LIG1, HNRNPUL1, DNMT1, FANCI, TELO2, KHSRP, NCAPH, TCOF1, NCAPG2, TEDC2, CPT1B, ANLN, ACTN4, EDC4, MKI67, SMC1A, ATN1, PHF19, PRR22, HIRA, CXXC1, CAMK2N2,
MTHFD1, TIMELESS, NOP2, GANAB, PA2G4, FANCG, KIF22, NUP62, TUBB, CDK2, KIF20A, PCBP2, LMNB1, PRC1, H1-0, UHRF1, RP11-551L14.8, OVOL3, DIAPH1, XRCC6, CAD, SF3A1, RAVER1, YWHAH, KIF4A,
MAGEA12, CLUH, CKAP5, NUP153, WNK1, LRRC45, MICALL1, TFDP1, SHCBP1, KHDRBS1, MCM2, WDR90, TMPO, SLC7A1, SUV39H1, VARS1, CBX1, PRPF8, HNRNPL, CIAO2AP2, MSH5-SAPCD1, HNRNPM, DEK, TAF1C, ASF1B,
TMEM201, DGKZ, CDCA8, RPA1, SLC43A3, SBK2, SRRM2, MCM3, ARHGAP33, PSMD3, CIZ1, KIF2C, CS, DCAF15, DHFR, PPM1G, TUBB4B, PES1, LY6K, JPT2, H2AC9P, RFWD3, CCDC86, HNRNPA3, TOMM40,
SCRIB, PSMD2, MCM7, SPINDOC, HNRNPA2B1, CDH24, ZBTB12, CCAR2, FUS, CNTROB, BOP1, CAPN15, PTMS, PRKACA, SACK1D, ARHGDIA, MAZ, FBF1, USP5, ENO1, POLA1, DOK3, TOP2A, XRCC3, SMC2,
CIT, SF3B4, ODF2, TRIM28, SMARCD1, SF3A2, DDX39B, CDCA3, DYNC2I2, BAG6, CLN6, GRK2, KIF11, RPS6KA4, POLA2, HNRNPUL2, DBF4B, ZC3H18, RBM14, E2F4, TK1, ATAD3A, CDT1, MCM10, SRCAP,
ASXL1, HCFC1, BUB1B, INPPL1, DHX37, KRT80, HNRNPAB, MAGEA3, TRIP13, NONO, EWSR1, CEP85, EFTUD2, TUBA1C, NOC2L, PSRC1, GTF2H4, CSAG4, CENPI, ARRB2, GSK3A, SENP3, SAMD1, ZDHHC8, SYMPK,
WBP11, TSSK1A, PPRC1, PAK4, KPNB1, STOX1, ACTG1, PACSIN2, TYMS, ECT2, LRRC59, TUBG1, SRSF2, NOL6, SNRPA, HASPIN, CCNF, TOPBP1, RTP3, MED1, PLCB3, IRAK1, CHAF1A, SRSF1, ARHGAP11A,
PTPRJ, HNRNPA1, SLC25A10, CTPS1, HNRNPD, KAT2A, HNRNPK, MCMBP, MICAL3, ERLIN1, KLC2, THOP1, MYLK2, MET, BCL2L12, HNRNPH3, EFHD2, DROSHA, ORC1, CHKB-CPT1B, MEN1, UBQLN4, CHERP, QSOX2, RTEL1
